BMAL1 (basic helix-loop-helix ARNT like 1) (part 3 of 6)
Homo sapiens, GTRD 20.06

Method: at least one ChIP-seq meta-cluster of the factor in the promoter, -1000 to +100 bp from the transcription start site

Bound genes, continued:
SLC10A4, ENSG00000115239, PKNOX2-DT, GUSBP1, TTC9C, TWF2-DT, LINC00240, ARHGAP5, EFTUD2, YPEL3, CHEK2P2, UNC13B, ENSG00000176912, SBNO1, PPP3R1, ENSG00000280916, CFAP58-DT, SCO2, ZNF410, AL353708.1, LOC105370777, ZNF333, HOXC-AS2, RABEP2, ENSG00000277460,
BASP1, AP000936.1, SCN8A, AKIRIN1, AL137856.1, ATP6V0E2-AS1, HSPBAP1, RGN, AC116351.2, AL034428.1, ACOT9, DNAJC14, CITED1, MC5R, ENSG00000216775, ENSG00000214429, MAPK6, ZNF195, SYT6, CYP2U1, PRDM1, SCAMP1, SLC25A24, RN7SKP192, PHYH,
LINC00161, RHBDL1, ASAP2, ENSG00000236440, LOC105375635, SDR39U1, AC233280.1, GALNT13, PES1, CHCHD1, SLC9D1, FGFR4, PRKAR1B-AS2, PAGR1, EPHA5, ENSG00000233047, DBNDD2, SSH1, MTHFR, HEATR3, ATP2B2, CCNH, AC008966.2, H3C12, YLPM1,
IL4R, PDHA2, RBM47, NSUN6, MSRB1, KLC4, STAG1-DT, FKRP, ZNF823, TMEM101, NCAPH, CSRP2, FCSK, LINC00642, AC040170.1, LINC02159, CREBBP, PUS10, BCR, ENSG00000259753, DNM2, EGLN2, RPL37, TSC22D1, ZEB1,
HMBOX1, RN7SL178P, DZIP3, TKFC, ENSG00000259641, HLA-J, AC026620.1, MLPH, CBX7, ZDHHC22, NDUFV1-DT, COL6A2, LINC01227, NUP155, EFCAB12, HDAC5, AP003119.3, ENSG00000259609, CHDH, CCDC87, UROS, LINGO1, TMEM184A, TTC31, AC099811.5,
NSMCE2, ABHD6, ATP8B2, MAPT-IT1, ROCK2, ZBTB24, ARRDC3, ALAD, TJP3, ZC3H7A, C15orf61, MT-ND6, TMEM164, DNAJC11, PRXL2B, ENSG00000263366, ASB7, SGSM2, RAB3A, THAP1, STARD8, AL139130.1, PTPN18, ENSG00000256073, ITM2C,
BIRC2, IL17RD, AL357033.3, MCM9, ATXN2-AS, CTSB, MZT1, AMZ1, ZNF571-AS1, OSR1, ENSG00000111780, ENSG00000203413, CLU, LMTK3, TRNP1, PTCD2, TFDP1, JMJD6, RASAL2-AS1, PIK3R1, LIPG, MIR3678, AC073957.1, ENSG00000218890, TRIM14,
NXT2, TSHR, MRPL18, DOC2A, RTF1, LSM11, ITPKB, ARNT2, RRAD, PIEZO1, NDUFB2, RMDN3, ZBTB7A, ATG3, ENSG00000283321, ZNF8, PHB2, AKAP8L, NEDD4, CMTM6, ARHGEF38, MIR3180-5, ENSG00000226324, MKLN1-AS, ENSG00000280248,
PPAN, ID2-AS1, ENSG00000278966, WDR19, RTN4RL1-AS1, DCBLD2, AC008763.1, ALDOC, DDB2, CCNC, ALG11, SHF, AC121761.2, LOC105369167, TTC33, ENSG00000224807, YPEL5, ENSG00000229715, TBL1X, AC084018.1, PIGO, EPS8, RNU6-1091P, BMI1, TPRN,
CGN, RPS10-NUDT3, HOXB-AS1, AC108002.1, ALG9, RIPK1, LRIG3, TYW1, DNLZ, LINC00881, PKN3, TNKS, NUP50, HEXIM2, HOXA6, QSOX1, SUGT1P1, AC093702.1, RGS17, ALDH7A1, RPL27, NIPSNAP2, ADAR, ZNF770, LINC01605,
PHF12, SKA1, FRYL, ENSG00000224441, H2BC6, IZUMO4, AL133346.1, UTP4, ENSG00000229358, PDXP-DT, RPL23, PIGO-AS1, INTS15, TMEM41A, ENSG00000197912, AC005540.1, VWA3B, SPRY1, ENSG00000226767, SMTNL2, POLR2C, CAB39L, EHMT1, ADISSP, DUSP13B,
PNPLA6, SNX25P1, TMEM253, TOMM22, ENSG00000226864, ENSG00000273485, HMGXB4, BBS4, BRI3P2, CHN2, MYSM1, ZNF470, ORC5, MYOM1, C19orf47, CDCA5, NFKBIZ, ENSG00000270024, MATN2, SLC35F2, ATP5MF, APLP1, NCOR1, RSPH4A, ENSG00000262703,
CASZ1, RFWD3, SLC35D1, MFSD8, HNRNPF, TOB2, EIF4E, SPART, RNF123, TMEM213, TMEM181, EDC3, ITPRIPL1, WBP2NL, JOSD1, PPP4R4, FOXC1, NME1-NME2, NTNG2, NFATC1, PON2, COPS7A, PDCL3, AKAP7, COA8,
RUNX3, SF3A3, SPOUT1, PRKAB1, DAP-DT, ENSG00000267630, ENSG00000224418, ENSG00000183308, ENSG00000230146, ZNF516, ANK3, RRAGC-DT, EXOC5P1, MAP9, ENSG00000244560, MED17, ENSG00000228801, SEC22A, HASPIN, TRAPPC13, SOAT1, EMC10, MT-CYB, ENSG00000278333, NUDCD2,
SUSD1, HYCC1, CCDC112, ENSG00000223635, RNF40, HMGB1, ENSG00000267336, KRTAP2-3, GAS2L1, RAB29, SRCIN1, AC002310.4, RANBP6, MESP1, CCDC33, CBLN3, LINC01679, QRICH1, AMN1-AS1, ZMYND11, DEF8, MYO1B-AS1, MRPL21, CPNE6, ENSG00000265888,
ENAH, PAXIP1, ENSG00000273571, UPF3A, RHEB, PNMA2, NLRP14, CEP72, NEK1, ENSG00000259337, BCKDHB, ENSG00000255513, SMAP2, CNP, ENSG00000253606, ANKRD13C, ENSG00000278039, AL354892.1, AHCTF1, NPHS2, FNDC5, MTG2, MPDU1, ZMYND8, MPPED2,
ESRRB, ARHGEF18, METTL1, PSMG1, LRP6, TRAJ7, GMFB, SARM1, SEMA4B, PPIE, IMPA2, ENSG00000225122, ENSG00000228288, SEPTIN2, UQCC1, ZNF542P, LOC124904695, IHH, WNT5A-AS1, SNORD52, WASHC2FP, CNTNAP5, COMMD6, RPP14, GMEB1,
ARHGEF3, ENSG00000237653, IQCH, THAP12, PDRG1, ADRB1, ZBED4, AC144450.1, MYL6B-AS1, SLC26A5, AC108134.2, ZFAND5, SLX4IP, MMP11, ERCC6L, CEP152, NOTUM, AC004771.3, SIRT2, IGFBP6, LRP2BP, BEX3, HCFC1R1, ENSG00000239881, MRPL10,
DHDDS, DIAPH3, ING1, REG4, DNPEP, FCRL4, CMTM2, IL15, ACAD9, ENSG00000261595, PANK4, UBOX5-AS1, LINC02609, AL139246.5, ENSG00000254552, ATP5IF1, RBM20, DKK3, PGM2L1, LGMN, NKX6-3, DMRT1, CDK5R2, LOH12CR2, AC113398.2,
AGL, FAM53A, TNPO2, HMGN1, POU2F2, AL139420.2, CNTN4, MCM10, FAM86DP, OSMR, PRR7, TOGARAM1, AC104184.1, ENSG00000250159, ZNF354B, SEPTIN7-DT, CDH13-AS2, STARD3NL, PKD1, DAB2IP, MIR1538, ATAD3B, GRIN2B, H2AC6, WDR55,
LRATD2, GRAMD2A, ENSG00000267170, FBRSL1, ARMC8, PDZD7, AC012358.3, PKD2L2, AL162713.1, DCAKD, DMTF1-AS1, TMEM205, DNAL1, MIDEAS, GALNT18, POLR2B, PPP1CA, ENSG00000227001, EXOSC4, MOB3C, RHOBTB1, PSMC2, TCAF1, ENSG00000230992, MIPEP,
SOX5, PAXBP1, NAALAD2, HHATL-AS1, ODF2, MIS12, LINC01356, ENPP2, UBE2V1, SLC40A1, E2F4, CPAMD8P1, SPRED3, MT-TR, ENSG00000276229, TNFSF12, BAG5, EIF2S3, ASAP1, ENSG00000230914, ZNF875, GDAP1L1, TTC7B, MPZL1, SYDE2,
BMS1P1, DCTN1, ENSG00000283403, PIP4K2B, TRMU, EXOC3L4, VPS11, AL031666.3, MIR1302-3, ENSG00000236269, MIER3, MAEA, ENSG00000254502, CTC1, ENSG00000280367, ENSG00000249149, ZNF132, LIPT2, CSGALNACT2-DT, GFM1, WDR89, MIR4463, SAV1, PRANCR, ENSG00000249650,
ENSG00000260774, LINC03025, ADCY7, STAM, ENSG00000253395, MED31, ENSG00000259996, FLRT3, LINC01429, TUT7, ENSG00000238225, MAGEB1, COPB2-DT, NAA16, SLC9A7, NACAD, C9orf163, MT-ND3, ACP6, PRKAG3, RBM6, CWH43, CKB, KCNJ6, ENSG00000225293,
NYNRIN, DHFR2, CHKB-CPT1B, OCIAD1, GGPS1, UNC5B-AS1, ZNF888, PIERCE1, PRH2, ENSG00000228816, MT-TG, C19orf12, AC022007.1, ENSG00000254779, SURF6, KIAA1191, PHYHIP, GART, GTPBP2, SNAP29, ATF2, PKDCC, MTNAP1, CD1D, MTA1,
MAN2A2, TBL1XR1, EMSY, KIF4A, FGF11, DOK6, ENSG00000234108, DNASE1L1, CACNG2, MYD88, LPCAT4, ENSG00000270427, LINC00620, WIPI1, NBPF1, RRS1-DT, FMR1-AS1, CFAP100-DT, MGAT2, CTNNA1-AS1, RRAGD, DHRS4, C19orf48P, ENSG00000229970, FLT3LG,
IL11RA, CHMP2A, KIF14, CDC42EP2, AP005057.1, NGEF, CYBC1, ZNF622, PDE1B, FAM169A, RNF181, ENSG00000231294, PRPSAP2, PROS1, AC002368.1, LRRC78P, TAOK3, SUV39H1, SLC6A19, MIR5091, BPIFB4, VANGL2, CASTOR1, ENSG00000270598, NFIC,
WSB2, KCTD21-AS1, ADGRG3, RBM15B, HAGH, ENSG00000247199, CEP131, ENSG00000264538, LOC124906892, ARG1, MIR5588, ZNF79, JSRP1, SPTSSA, ENSG00000230658, ABCA7, ATP5F1E, ATXN2L, ST8SIA2, TMEFF2, RPS15P4, CDC26, ULK4, PLEKHA8, NADK,
MIS18A, RSF1, LINC01143, LINC03100, TNIP2, LRRC37B, CALB1, ENSG00000242262, CNTN1, SYVN1, NOXA1, AL161757.2, RAB9A, LOC101927708, IL1RAP, GPATCH8, ENSG00000229647, ENSG00000258960, CPSF1, EXOC5, PLCL2, TUBB3, URB2, RNF138, POLN,
NDUFS2, HMGB2, ENSG00000279363, NLK, SCAMP3, RIC1, MAP2K1, ANKRD23, VAX1, MOB3A, POM121L12, PDCD2L, MTF1, SETD4, SLC35A4, DPY19L2P3, MIR623, AC113194.1, ENSG00000272104, SEMA7A, SLC22A4, XNDC1N, H3C9P, NFASC, LTBP3,
ZNF594, CBR4, LST1, TUBD1, ENSG00000166848, HSF1, GPSM3, FLVCR2, RIOK1, STRN4, EMC1, MBL1P, ARL8A, PCDHGC4, DDI2, KCNH4, LINC02130, DDX25, SKIC8, LIG3, PDLIM5, ENSG00000270504, ZNF271P, RNA5SP448, MIR320A,
MESD, ARF6, RAB26, NDUFA6-DT, MAPKAPK3, PTPRF, TRIM59-IFT80, ZNF84, ADIPOR1, WRNIP1, SACK1G, AC067930.1, MANEA, ENSG00000260526, ENSG00000212978, CDKL5, DNAAF8, AARS2, ENSG00000239809, INVS, NDN, REL, SLC25A44, RFC2, YBX1,
HACD1, DCXR-DT, AC078909.1, ZNF114, CFAP74, DNAJC3-DT, FAM187A, CDIP1, MIER2, USO1, SNRPA1-DT, HMGN2, NDUFV1, SRI, YBX3, GSN, ENSG00000259657, WDR31, OLA1P2, ENSG00000268034, AL445471.2, PTH1R, SLC16A11, ENSG00000228968, EHBP1L1,
AC008735.1, AL022328.1, RAB2B, NAP1L1, DDX6, XPO7, TRAM2-AS1, COX16, C9orf78, LOC124904332, CFAP100, IMPDH1, TUT4, CYRIA, LOC124905951, HAGHL, GCHFR, MT-ATP6, TENM4, ZNF436, SYT17, PROX1-AS1, ASNS, CHGB, STAT5A,
FAM222B, HSDL1, MHENCR, CIC, RSPH14, FLAD1, YAP1-DT, AC010761.6, PIGP, CISD3, LRRC59, S100A15A, REG1A, EFCAB5, NAT14, ERBB3, WDR33, AL033528.2, ENSG00000271784, FMNL2, MT4, AMIGO2, LOC107984643, WWC2, ENSG00000226781,
LDLRAD3, DTYMK, ZNF454, ENSG00000267166, HOXD10, TDH, LOC124900193, AC104662.2, RPS17P15, DPH6, NDUFA10, LAMTOR3, LINC01586, ST20-MTHFS, ZNF433, ZNF566-AS1, AC067750.1, C16orf86, NFX1, SMAP1, PTPN21, COQ9, ENSG00000250391, BRWD3, ENSG00000218226,
TRAPPC3, FAM47E-STBD1, DRC5, FXYD6-FXYD2, RNVU1-22, SERPING1, ENSG00000248092, TRMT61B, LEPROTL1, ARPC5, CDC16, RPL23AP7, ENSG00000180385, LOC100419046, PPP2R1A, GJA3, ZNF295-AS1, DPF3, MIR503, GUSBP2, CT70, PGGHG, ENSG00000240875, ZBTB20-AS1, CCN5,
UBAP1, CFAP206, ZC3HAV1L, CFAP298, CFAP20DC, GAR1-DT, ENSG00000228065, ST20, SNX29, THBS3, CDYL, SEPTIN3, ENKD1, ENSG00000257900, TIRAP, SLC38A2, SMCHD1, GLIS2, ANKRD55-AS1, EPS15, RBM38, SLC66A1, PRKAA1, RCOR1, LRRC9,
ENSG00000258677, RNU6-9, RNF227, CHTF8, SPIDR, RNU2-17P, LPGAT1-AS1, PSMG2, ABLIM3, RNU2-2, RASSF1-AS1, CREB3L4, DVL3, ANXA11, FOXA3, OST4, PJVK, PWP1, GNG7, LOC400026, CCT3, PHKB, DYNC1LI1, KLHL36, SPATC1L,
CD63-AS1, RACGAP1, CPLANE1, ENSG00000272523, DPP7, BORCS7, ENSG00000278275, ENSG00000231840, AL163192.1, DLG1, STRN, ITGB3BP, PTPN20, FUZ, LUCAT1, TRIM25, PLEKHM1P1, NEK4, EEA1, LINC00587, AL451069.2, LOC105372430, KAT8, CACNB4, KSR2,
PROKR1, NKX2-2, CAP1, TACC1, ENSG00000214265, GNG2, ASRGL1, LINC01300, SULT6B1, KRTAP15-1, TBX21, TNC, FAUP4, AGPAT1, MTBP, CCM2, ENSG00000225807, AMBP, LCAT, AL157888.1, LINC01550, HYKK, ITFG1, ENSG00000213149, RELA,
RB1CC1, PLPPR2, PPP6R1, SRC, TRAF3IP2-AS1, NUB1, SLX4, LBHD2, FKBP9, RTL8B, KDELR1, CARD19, XBP1, CTNNBIP1, RHOC, ADRA1B, RNMT, NACC1, GTF2A1-AS1, ENSG00000234304, PALM3, HSF4, PWWP2A, TUBA3FP, RNU1-58P,
ARIH2OS, GRIA4, TRIML2, GRIN1, ENSG00000270982, ENSG00000219507, ENSG00000248235, PARAIL, TDRD12, CPAMD8, ZNF236, MRPS15, SND1, DRG2, SHFL, TANC1, MMP25, PAWRP1, MRPL9, INTS8, ENSG00000268784, ZNF322, MEF2D, ZNRD2, HOXC13,
ATP6V1D, COPS2, MAP3K21, RPP40, YWHAZ, PKHD1L1, ENSG00000215440, CPOX, SH3PXD2B, MRPS23, PPIF, ENSG00000258017, DPF1, FDFT1, PPP1R14B-AS1, TMEM91, AP001619.1, SPOCD1, ENSG00000273345, ENSG00000278887, ENSG00000276362, TFIP11-DT, SEMA4C, STK4-DT, HSPA6,
ECPAS, PTS, PARD6B, TDRD7, LRP5, TTC28, KCNH3, ZRANB2, ANKRD33BP1, PLCD1, DDX28, PALM2AKAP2, P4HTM, TRIM37, UBE2QL1, NCOA2, IZUMO2, AP000769.2, DEFB1, NBEAP4, STMN1, FBH1, PEX10, RPL34, CNEP1R1,
PRMT5, YEATS4, GALNS, BCAN-AS2, HSF2BP, GEMIN7, ALOXE3, TPK1, KBTBD3, ARL4D, H2AC16, FIGN, ENSG00000282933, SNORD42B, FHL3, CNN1, XPO1, PFDN2, TANGO6, MAOA, ACD, SNORD101, SCAMP2, MARCHF9, TXNRD2,
COL13A1, COX8CP1, UBR7, PMS2, OLIG2, ZC3H15, HES1, PCDH1, GLTP, MTRFR, HTATSF1, AC015802.1, PSMA2, YWHAQ, EIF4A2, DNM1, NPTX1, AC005597.1, PTRH1, ENTPD3, MSI2, CASC3, ARHGEF37, PRDM12, ABCB8,
CCDC71, PFKFB3, ENSG00000228998, MIR4258, PTPRB, LINC01205, KCNK12, APP, MYL12B, ABHD2, SNORA5A, ENSG00000230022, MIR4285, ENSG00000258656, RAB3C, DPY19L3, LRRC71, ENSG00000271361, MANEAL, GOLGA2, SFT2D2, ZNF354C, TOM1, ENSG00000227838, CEP95,
GPR176-DT, NUDT8, MIX23, AL162426.1, MAPK9-DT, ARHGDIG, ZNF384, ENSG00000235214, FLNB-AS1, ZCCHC4, LRCH4, ENSG00000255535, ENSG00000233723, ECI2, AF129075.2, AC018553.2, ENSG00000273796, ABI2, OCRL, OTULINL, LOC107986208, ZFPM1, PARPBP, SPSB1, IL10RB,
FLJ38576, STK40, GLIS3, IQCH-AS1, MLLT10, EPHA5-AS1, LINC01399, TMEM161B-DT, AC009061.1, E2F7, MYL9, LMO4, ENSG00000225008, SKIL, MIR4795, AC017116.1, KHDC4, KSR1, ENSG00000256407, MRPL39, ARMC2, ENSG00000259685, GALP, LOC124905134, EIF4G1,
NAPB, HSPA5P1, ENSG00000224086, ENSG00000204434, FUOM, JOSD2, TANGO2, S1PR1, C14orf119, KMT5A, ALG1L2, PCNP, AGA, TFEB, TREX1, PPIL2, UMODL1, ENSG00000179082, CGNL1, PHOSPHO2, VPS9D1, SLC12A6, GDF5, TERF1, DNAJC21,
GRB2, RPS19BP1, CFAP58, TTLL13, LINC02572, TLX3, RPL31P28, VRK1, ELK1, MIR3661, FGF10, WDR7, USP46-DT, TCF4, ATP6V0D1-DT, ARHGAP26, TXNL4B, GRK6, SMARCC2, ZBED1, AC245140.2, RABL2B, ENSG00000244036, RPA1, IQGAP1,
RNF175, STIP1, PIAS4, PIGW, HELQ, CLYBL, WDR27, RPS24, ATG5, SIRAL2, ENSG00000174840, GPBP1, ENSG00000258571, SLC47A2, SPDL1, HMX2, PAK4, EYA2, NUDT9, DUS3L, VKORC1, ENSG00000271474, RN7SL402P, ENSG00000265262, PRDM2,
TCP11L2, ENSG00000223791, DDIT3, UPK2, NUDT14, SLC12A7, VWA1, CHST13, ENSG00000259050, MEN1, PELI1, AC105219.2, SOCS2-AS1, RPS28, ENSG00000233396, LINC02593, ATP6AP2, DPY19L3-DT, EBAG9P1, IRGQ, LINC01973, ENSG00000225259, RSPO1, BID, FANCD2,
SNORD118, TMEM222, MIR193A, HNRNPL, BTRC, PIGV, CCNYL1, MMADHC, TTC23, MIR4665, MAP4K2, ENSG00000255104, CNOT11, AC015795.1, TTC1, BCAR1, GCLM, SRSF9, CCKBR, CLK1, ARL6IP5, LIG1, ENSG00000255236, MBNL3, PPP1R18,
AC090607.5, NPAS2, MRO, PELO-AS1, TEX2, UQCR10, RHBDL3, STXBP5L, LOC124907890, ENSG00000261235, EML5, ENSG00000259557, SMAGP, VEPH1, AL663074.1, ZNRF1, DICER1, TRAPPC12, ENSG00000268230, ENSG00000213120, ENSG00000274647, GULP1, MAGOH-DT, FKBP1B, MIR574,
EWSAT1, H2BC26, PML, NLN, CYTH1, MEGF6, BTG2, GLA, LTA4H, TFDP2, ARFRP1, ENSG00000272086, ZSWIM9, RNA5SP192, AC099786.3, CPNE1, ID1, PMEPA1, CTNNAL1, KIF3B, AJUBA, LIN28B, ENSG00000253688, CASD1, NPM3,
ZNF281, MIR5680, CREB3L2, TENT5C-DT, NUP43, SNHG15, ENSG00000227589, ENSG00000234177, SNORA24B, HTR7, PGBD4, RPL29, RTN4, JDP2, LRRC8A, WDR17, SORBS3, TLL1, ZDHHC14, GPX1, DGAT2-DT, BDNF-AS, LRRC3, NIPA2, MET,
GPD2, PCID2, FKTN, GLT8D1, RTN1, DENR, EPM2A-DT, NUCB2, CMIP, ENSG00000270443, PLAA, SLC30A5, PUDP, SIGMAR1, PLAGL1, ACTN2, JKAMP, ENSG00000260404, WDR83, LIAT1, LINC01824, ADA, LARP4B, ENSG00000226355, GPC2,
MARCHF6, TAX1BP1-AS1, ZBTB41, VPS54, ZNF585A, CRY1, CTBP1, ENSG00000222024, ARMH1, AP001062.2, ABCF2, KDM6A, ENSG00000271680, ABCC11, FN1, PRMT5-DT, ENSG00000250377, ZNF521, SSX2IP, EREG, PITPNA-AS1, RHOF, MIR1343, SSPOP, PPP2CB,
RPL22, CBARP, CEP350, AC138207.4, HEXIM1, ZNF527, MIXL1, ACKR2, MST1, FAF2, ENSG00000259910, ATP7A, KLHDC4, TMX4, RPL6, RABGAP1L, HEG1, DCLK2, AL049874.3, DIRC3, MKNK2, TECPR1, CLHC1, LRRC46, RPS13,
DAD1, ASF1B, ACSS3, CYP4F11, TUG1, PROSER2, ARID1A, SCG5, LINC00454, FEZF1-AS1, OAZ1, CREB3, RCBTB1, BUD13-DT, CLN6, CLEC12A-AS1, COX5B, RPS2, MROH6, AGBL5, PPIB, ENSG00000279877, TMCO1, RAB3GAP2, SH2B1,
CCNB2, ATP8A1, TMEM134, EMD, SHISA4, AC010504.1, RBFOX1, MIR4265, HMGCL, RUVBL2, TMEM216, DNAH14, RAB32, SLC27A5, H2AJ, PTER, SENP5, TMEM170B, MRFAP1, KIF12, CLPP, AC106795.3, ENSG00000280407, LOC124900520, RNA5SP531,
COP1P1, GNAO1, ZNF557, PDZD11, ENSG00000256704, SWSAP1, ARNT, TNIK, CFAP43, SPECC1, ENSG00000231516, AL118522.1, PCARE, WHRN, LOC124905258, ANAPC16, ST13P4, GCA, SLC7A10, ZFTRAF1, ACBD3, B4GALNT3, AC040169.3, BEAN1, CSNK2A1,
ENSG00000186369, EHMT2, RNF217, IKBKE, TNS3, ENSG00000246323, SLC35G1, TRMT61A, CMC1, MED28-DT, HRH3, ENSG00000234518, WASHC4, ENSG00000227653, ENSG00000266904, AHI1-DT, CCT6P3, ANKRD28, DMRT3, NEK2-DT, RNU6-700P, GPR83, ENSG00000261147, ENSG00000261349, FGF14-AS2,
NCBP3, SMARCAD1-DT, MXD4, DLST, TFE3, INPP5J, MRPS18A, NGDN, C8orf76, LHCGR, COL25A1-DT, TMEM39B, LRRC1, DAPK1, CFL1P1, VIRMA-DT, PLAC9P1, ENSG00000215909, ZNF181, ANGEL1, SUMO3, SRSF11, SNORD13, HMBS, CLOCK,
SPMIP8, PLSCR2, AC022915.3, PTPN5, AL592164.1, SNTB1, GUSBP11, RPL37A, ENSG00000262304, PPCS, TRIM42, SOCS2, RTN4IP1, ENSG00000237669, POLD3, COQ7, SNAI3-AS1, KPNA6, NDRG2, TTI1, EEF1A2, ALDH1A3, PTK6, RAB5B, EMG1,
AGXT, AL450344.3, KLHL21, DIAPH1, BBLN, SLFN5, ADAM19, DOK2, ACADSB, GTF2A2, HAUS8, SCFD2, SLCO4C1, GTF3C5, GLRX3, TEN1-CDK3, CYP1B1, RPS11, YPEL1, ENSG00000274397, AP000347.2, LRP11, DUSP6, NRSN2, TARS1,
SEC23B, ENSG00000279161, PRC1, ENSG00000235333, MIR769, RNASE4, TOX4P1, SERPINI1, ACACA, FAM217B, SLC19A1, GSKIP, ENSG00000259475, CDC42EP3, SLC6A17-AS1, XKR5, KIF2A, SCAMP1-AS1, VASN, SH2B3, PCBP3, APMAP, MIR7155, FBXO21, AC135178.4,
HNRNPUL2, TMC7, REV3L, LOC101927344, RPL3, MTUS2, COPS3, MIR142HG, PSCA, PHF14, WT1-AS, NIT1, ADAT3, ANKRD13D, SNCA-AS1, MRGPRG-AS1, RAB30, ASL, KLC1, RORA, CSKMT, FKBP4, ENSG00000245694, MRPS7, AC117383.1,
TRIP4, VSIG10L, TEFM, RMND5A, RFC4, ZDHHC23, SLC37A1, ENSG00000226419, CENPO, TSR1, AP001412.1, LOC124902769, IQGAP2, PLEKHJ1, C8orf34, CERK, PAK1, LOC124903931, MIR3613, RNF167, GNA14, AL109954.1, LINC01260, LINC00940, TRIM26,
ENSG00000271741, C1orf21-DT, LINC02475, STX4, ST6GALNAC6, MXRA8, AC022098.4, AC008622.2, ATG4B, SNAPC2, PAPLN, PHLDB2, AC004160.1, TOX, TATDN3, AC139149.1, PARG, AC015849.2, ERVK3-1, KRTAP6-3, FYN, LOC339666, PREP, LTO1, ENSG00000259054,
SP2, CDNF, C1QTNF2, MIR3190, CCDC92, LNX1, AKR1D1, LRBA, ZNF639, EVI5, CARD8, MTMR9LP, DVL2, LINC01535, ZNF774, UBE2G1, ACLY, B4GALT7, LIG4, ZMAT1, PLK3, SEPTIN9, ANKIB1, POLR1A, NDUFAB1,
PDCD6IP, AP1M1, DUSP26, ENSG00000272524, BAHD1, FAM219B, H2BC5, ATP6V0C, NBPF3, SPMIP6, BUD23, PTK2, C2orf76, ENSG00000248278, SHE, DUSP10, C8orf33, IMMT, ENSG00000280530, TXNL4A, SETD2, PAK5, CTNS, TCF20, MIR3142HG,
POT1, GEN1, AL662791.1, CCDC88C-DT, RN7SL346P, HAS2, CDH12, TDRD10, MKKS, PIM1, RAB11FIP1, GLRX5, GMCL1, KCNQ1OT1, JUND, HNRNPK, MIR3199-2, MYADM, PLGRKT, ENSG00000251322, ELOVL7, FENDRR, ENSG00000250329, LOC115308161, TEF,
SDCBP, CLMN, RAPGEF4, GAS7, LRRFIP2, ESF1, TMEM37, CNNM3, VPS45, SAP130, RNF4, OXGR1, GLI3, LSG1, AL020994.3, MYCBP, GABPA, ENSG00000255864, USP21, ADCY9, ENSG00000237268, NCAPD2, GABARAPL1, ENSG00000269303, DDX10,
TIA1, ELL2, IMPDH2, CHLSN, ENSG00000233183, DNAJC1, ARID1B, AL139123.1, ZFP69B, ESAM, CDK12, CXCL1, GTF2F1, CAV2-DT, AC022613.2, TXN, CTRL, PDE9A, ZBTB40, TGS1, ZMIZ1, EPHA8, CHFR, EXT1, WNK1,
SMIM7, ENSG00000258569, C5orf15, RPP30, MMS19, ENSG00000239523, MED4, AC008080.3, PRADC1, TMEM187, USP6, SUCLG1, NAA30, DSCR9, ENSG00000280168, FAM78B, AC017083.1, RRS1, FIG4, CLK4, LTA, UNKL-AS1, BRF2, ZNF202, EXOSC8,
ANKRA2, GABARAP, AR, IST1, RHOXF1P2, RRM2B, ENSG00000232185, ENSG00000275210, ENSG00000273015, SERGEF, SNORD35A, ZNF337-AS1, AL353803.2, RBM4, MAEL, TBXAS1, TCF12, MTDHP4, TOX-DT, MIR3686, EXOSC5, SPINDOC, PPP1R13B, AGAP3, ATOH8,
ETNK2, CNN3, NRBF2, SPG21, ENSG00000267590, SOBP, TMED5, ANO1, WIPF2, KDELR3, BCOR, RUSC1-AS1, VMA21, ENSG00000272297, ENSG00000270680, CSNK1D, CEBPB, FPGT-TNNI3K, TMEM14B-DT, SYT7, EXOSC7, AHCYL1, KRT89P, NET1, PANK2,
ST8SIA1, GPN3, GNA11, PRPF38B, LINC01956, LACC1, LOC124900891, ENSG00000279069, ENSG00000279407, PTGFR, ARAF, GOT1, WFDC3, ISM1, RFX3, CFAP97, ERLEC1, RND3, MANBAL, USP53, SHISAL1, ENSG00000243974, LOC105369728, AC008764.7, MRPL16,
ENSG00000241411, ENSG00000251670, CCDC191, LOC105274304, TCEANC, PRPF3, APTR, DNAJA4, THAP7, SLC27A1, TECTA, AC022784.6, KLHL27, ENSG00000273217, CAMK2N2, ARRB2, ADAMTS7, PPP3CC, E4F1, ABCF3, DCP1B, ENSG00000260572, MAT2B, NR4A1, MIR3147,
COBLL1, TMEM218, NLRC5, ENSG00000124224, ENSG00000227753, ZNF408, MRPL50, RHOV, TRBV12-2, B3GALNT2, MAP3K13, GIT1, RALY, TMBIM6, CCSER1, TBPL1, SARS2, PDLIM1, ENSG00000266009, CYP51A1, CENPM, AC104411.1, AP3B1, ZNF687-AS1, AC007405.2,
ENSG00000230005, PSRC1, FOSB, SYNGAP1, PLEC, CTAGE11P, CLEC2L, RCAN3, NKAIN4, LOC124906195, LINC-PINT, ITGB1, ENPP5, UNC13D, ENSG00000224080, MCUB, CADM4, TEAD4, KBTBD6-DT, LOC101927377, WDR25, PTPRJ, ENSG00000177447, TFAP4, ENSG00000279048,
AC092447.4, DNAAF9, PFDN4, NELL2, TMEM121B, RNF126, MNT, MRPL32, POLR3F, NABP2, ATP6V1F, GPR180, VPS26C, DOCK6, CTSD, ZNF252P, USP28, IMPA1, KNSTRN, LINC01201, LINC01276, GAA, ZNF710, ENSG00000254929, SLC48A1,
ENSG00000230154, GALK2, SNRPD3, AC007491.1, AC092807.1, ARL2BPP10, PROC, SVOP, PCBP1-AS1, PTP4A1, S1PR5, SPPL3, H2BC11, CTIF, KPNA3, ATXN7L1, SAR1B, TPMT, ITGA2, ENSG00000232794, KCNAB2, AL049597.2, DONSON, METTL5, ENSG00000278200,
CALD1, MIR4648, DCAF7, CORO7, GGACT, PGBD1, WDR6, TET1, ENSG00000253919, POLL, MS4A5, ZFYVE26, ENSG00000277502, CLEC2B, SPN, CAMK2G, WSB1, ANXA2, COPS8, ENSG00000256591, SLC45A4-AS1, ERO1A, TP53TG5, TP53INP1, TIPRL,
RALGPS2, SNX7, MED8, CACHD1, XTBD1, ENSG00000224032, KIAA0825, ENSG00000172186, AC011455.1, DGKH, PPM1L, DTNBP1, GALR2, ADSS2, AC084211.1, KLHDC2, CFAP410, ATP2A2, CLN3, AKAP2, MT-ND2, DUSP8, LCN2, NPL, UROD,
CCNB1IP1, GOSR2, CNST, SLC67A1, TTBK1, UTP11, BUB3, PTGES3, GPHRA, ENSG00000267750, CLCN4, POLR2D, CARD10, SKIDA1, ENSG00000250222, GRINA, UTRN, ARFGAP3, FRAT2, RNF220, HTRA2, LATS2, FAM86GP, ENSG00000276538, HCG20,
ENSG00000279821, MYG1, MIR4505, VEZF1, ENSG00000279326, ANK1, HTT-AS, B3GALT6, ENSG00000216624, TBC1D9, ASH2L, AC112907.3, GOSR1, MCRIP1, ENSG00000235410, SERPINE1, ENSG00000260000, MAX, AC079766.1, AC010761.2, RWDD3-DT, MYF5, STT3B, LYSMD3, ADK,
TAF12, EIF6, DDX24, TSNAX, TXNDC12, SLC38A7, ARID4A, TEX30, RNU6-411P, CCDC66, ETNK1-DT, TADA2B, PHKG1, RNU7-140P, ZNF83, ENSG00000268510, ENSG00000272145, ARRDC1-AS1, TSPEAR-AS1, PPT2-EGFL8, ENSG00000235944, GLI4, MOSMO, AC104794.5, IFI30,
SOX21-AS1, PLA2G4F, Z82244.2, INHBA, ENTPD7, PRSS36, AC116021.1, SPATA1, WDTC1, DCTD, MAP3K7, MRPL44, CCDC39-AS1, ENSG00000248101, SGMS2, TFAM, ISG15, MED15P6, RGCC, ENSG00000248334, KLHL22, C22orf23, SACK1H, ENSG00000270688, AGFG2,
SLC25A6, RNASEH1, AC018511.1, FBN3, KRT18P32, ARMH3, COQ5, TSN, WDR24, PTPN14, OBSCN-AS1, ENSG00000244573, EIF1, LOC105376060, KCTD3, CLPTM1, GLYR1, ENSG00000230051, PRMT1, AC004895.1, 7SK, DHCR7-DT, HNRNPU, DDX60L, DEPDC1B,
CDKL2, TSPAN9, C5orf24, DNAJB14, LINC03107, TNS2, PRSS22, FBL, PFN2, YBX2, DDX47, TOR1AIP2, POLR2J4, ATP6V0B, ENSG00000251775, RYR3, CCDC120, PLPP5, LDHB, ADCK1, RN7SKP114, PPP6R2, SDHC, DKK1, BAHCC1,
CCT7, EIF4H, ENSG00000264907, DYRK3, ERC2, PDCD4, ENSG00000272162, MIR661, EFCAB6-DT, NDUFB4, ZNF890P, ZNF76, UBA5, JADE2, GCOM1, ENSG00000260493, TRIM65, R3HDM2-DT, SS18L2, PAN2, AC012485.1, ENSG00000236677, POU3F1, DNM1L, LRRC37A5P,
ZNF778, ENSG00000283619, ZSCAN10, SYTL1, RALB, FMNL1, DUSP15, UGDH-AS1, ENSG00000283208, SFT2D1, KBTBD12, APC2, EMG1-1, TBC1D16, ENSG00000225099, FAM86C1P, TGFBR1, SLC1A4, MGME1, NDRG3, TMSB10, SLC1A5, ENSG00000267745, PRDX3, ARHGEF28,
PDE7A, TESMIN, MIR557, MAP4, CD109, SLC27A4, ENSG00000236993, SMARCC1, AC005229.4, CHURC1, MYO9B, TMEM72-AS1, LOC105373953, AC004771.4, PARD6G-AS1, ENSG00000276609, KMT2C, TCAM1P, SYNM, RASAL1, ENSG00000220076, YME1L1, RPS5P5, AC008750.5, GCSAML,
IL6, CCDC57, ENSG00000282527, MRPL30, IFRD2, MAD2L1BP, KHDC1-AS1, TEX10, MARCHF3, REDIC1, ENSG00000214559, NAA10, C2CD2, SRSF10, USHBP1, ING5, VPS26B, EDARADD, CIAO3, CNR1, LOC101927609, SNRNP25, KRT18P63, CPA1, PSMD13,
PRRC2A, ITGA10, RBM39, SH3YL1, ZBTB17, ENSG00000277553, OAZ3, MFSD12, RNU7-38P, ENSG00000239445, GNAI2, ENSG00000198948, SNF8, KCTD17, CCNB2P1, CTCFL, INAVA, IPO7, PPAN-P2RY11, AC025038.1, DYNC1LI2, SH3RF1, VAV2, ABCB9, TYMS,
LOC100420990, HHEX, BCL6B, ENSG00000254027, HNF4G, FOXO1B, MCRIP2, PHLDB1, ANKRD9, PARP8, MAIP1, AC074194.1, TNNT1, ZNF593, SLC17A9, CT62, KIF5A, ATF1, EPB41L2, MN1, MTHFD2, ZC3HAV1, HBQ1, CXXC5, AL109945.1,
ZNF226, ENSG00000223897, PEX12, SDK1, ENSG00000272663, PTGER3, PIDD1, ENSG00000230955, BRINP3-DT, SPRTN, ENSG00000257052, HOTAIRM1, AF124730.1, HROB, ETNPPL, IGSF9, AHNAK2, BCRP8, NRBP1, CASC11, SHLD3, RIF1, CAPN10-DT, TEDC1, CYB561A3,
ENSG00000228624, IER2, PURB, LDAH, RASGEF1C, NEMP1, NDEL1, POTEH, COPG2, FAAP20, CCDC93, ENSG00000232487, SPATA2L, BPGM, NRN1L, MBD1, RSRC1, SPC24, GLRX5P3, NUP62, TPD52, WBP1, SNORD8, EGFLAM-AS5, MIR3124,
CNKSR3, CALCOCO2, FBXO6, NUDT19P5, PNISR, TRPM2, CHAC2, CAMK1, RNA5SP478, OR2U1P, ATOX1, RNA5SP460, TRMT1, LHB, SPTAN1, PEX3, ISCU, ENSG00000279742, SQLE-DT, LMNA, ZFX-AS1, RN7SL308P, MPLKIP, LAMC3, AC006511.4,
LOC101927557, ZNF354A, ERO1B, KDM3B, FUS, SEC24C, AC105105.3, PPP4R2, TFB2M, DBNL, MLLT1, TOE1, TNRC6A, UBR3, SNORD54, CHD2, RAB2A, FBXW5, GOLT1B, HIBADH, STYXL1, RAD51B, RFFL, ZNF19, NRK,
LOC105375610, AP1G1, Z98949.3, GLYATL1-AS1, CLSTN2, CTHRC1, HAPSTR1, ENSG00000255725, REEP5, MUTYH, SUB1, TRIP13, SRRM1, PHF13, NTF3, ZNF567, AC025283.2, PAX1, CLASRP, FEZ2, MAGED2, MAGOH, TMEM44, CSMD2, KCNC3,
ATG9B, FAM13B, LRRK2, MELTF-AS1, ENSG00000213036, STEAP2, PRPF39, RAP1GAP, H2BC12, LOC124902280, ENSG00000231711, SHPK, IFRD1, PRSS27, IGDCC3, LOC105372558, CLINT1, ZNF225, GFUS, ATP6V1G1, RPS25, PXN-AS1, DNAJB9, AP4S1, AC116036.2,
C10orf88, AC011518.1, RAD54L, ATP2A3, AK7, KCNQ4, CENPP, PRELID1, AL669970.2, RGS19, AVPI1, RAET1L, TRAPPC6A, DPY19L2P1, BTBD3, IKZF2, APLF, TXNDC15, AC004948.1, ZSCAN12, LOC124901405, FTL, FAM237B, SMARCA2, AQP5,
KLF2-DT, LOC100506235, STEAP1, PRAME-AS, VPS4B, ZFHX4, ENSG00000263212, PPP1R12C, ENSG00000269646, PXYLP1, WIZ, MIR4425, NCOA1, AKR1A1, MCRS1, CDKN2C, XRN2, ENSG00000246560, AC108025.1, OCEL1, LOC100288172, SLC2A13, TNFAIP1, PSME3, POMGNT1,
DNAI4, AP002478.2, PRAME, NDNF, C8orf48, CCNL2, FDXR, CAPZA1, LOC124900430, PRKDC, PAIP1, TEX26-AS1, LINC00173, ARHGAP17, ANGPTL2, ORAI2, RPL26P13, CD164, ENSG00000111671, PARP9, AKT1, NOP16, LOC100289230, ENSG00000204791, LOC124907725
